Organism: Rattus norvegicus
Source: Rat Genome Database disease ontology annotations
Evidence codes: ISO sequence orthology

Genes annotated directly (2):
- Apc (APC regulator of WNT signaling pathway): ISO from ClinVar PMID:10597266
- Ctnnb1 (catenin beta 1): ISO from ClinVar PMID:10597266

Disease: desmoid tumor
A connective tissue benign neoplasm that occur most often in the abdomen, arms and legs.
Identifier: DOID:0080366
Parent terms: is a connective tissue benign neoplasm
